GO term: erythrocyte maturation
Species: Danio rerio
Database: Gene Ontology annotations
Description: A developmental process, independent of morphogenetic (shape) change, that is required for an erythrocyte to attain its fully functional state.
Identifier: GO:0043249
Synonyms: RBC maturation; red blood cell maturation
Parent terms: is a cell maturation; part of erythrocyte development
Child terms with annotated genes: enucleate erythrocyte maturation (1); nucleate erythrocyte maturation (1)
Aspect: biological process
Evidence codes: IGI genetic interaction; IMP mutant phenotype; ISS sequence or structural similarity

Genes annotated directly (9):
- tp53 (tumor protein p53): acts upstream of or within, IGI with rps14 PMID:27216296
- klf6a (KLF transcription factor 6a): acts upstream of or within, IMP PMID:26015096
- klf3 (KLF transcription factor 3): acts upstream of or within, IMP PMID:26015096
- nemp1 (nuclear envelope integral membrane protein 1): involved in, ISS
- bdh2 (3-hydroxybutyrate dehydrogenase 2): acts upstream of or within, IMP PMID:26929344
- adnpb (activity dependent neuroprotector homeobox b): acts upstream of or within, IMP PMID:23071114
- ptpn9a (protein tyrosine phosphatase non-receptor type 9a): acts upstream of or within, IMP PMID:24727614
- adnpa (activity dependent neuroprotector homeobox a): acts upstream of or within, IMP PMID:23071114
- adnp2a (ADNP homeobox 2a): acts upstream of or within, IMP PMID:23071114

Further genes annotated to more specific terms (1):
- slc40a1 (solute carrier family 40 member 1)
